# H4 histone acetyltransferase complex

Organism: Danio rerio
Source: Gene Ontology annotations
Aspect: cellular component
Evidence codes: IEA electronic annotation

A protein complex which is capable of H4 histone acetyltransferase activity.

Genes annotated directly: part of, IEA (4):
kansl1a, kansl1b, kansl1l, msl1a

Further genes annotated to more specific terms (16):
actl6a brd8a ep400 epc1a epc1b kansl3 kat5b kat8 meaf6 morf4l1 msl1b msl2a msl2b phf20a phf20b trrap

Identifier: GO:1902562
Parent terms: is a histone acetyltransferase complex
Child terms with annotated genes: H4/H2A histone acetyltransferase complex (9); NSL complex (6); MSL complex (5)
